YKT6
Saccharomyces cerevisiae, YeastEnrichr library PPI Hubs BioGRID 2018

Set type: interaction partners of the named gene

Genes (65):
ACT1, AKR1, ARF1, BEM1, BET1, BFR1, BNI1, BOS1, CEP3, CMR1, COG3, DSL1, FRT1, GCN5, GIS2, GOS1, HEK2, HHT1, HHT2, HSP104, MAD1, MPT5, NAB2, NYV1, PEP12,
RPN11, SEC17, SEC18, SEC20, SEC22, SEC39, SEC9, SED5, SFT1, SLF1, SLY1, SPT10, SPT21, SRO9, SRP54, SSB2, SSO1, SSO2, STM1, SUS1, SYN8, TIP20, TLG1, TLG2, TUP1,
UBC9, UFE1, UIP3, URA7, USE1, VAC8, VAM3, VAM6, VAM7, VPS16, VPS33, VPS41, VPS45, VTI1, YKT6
